ZNF773 (zinc finger protein 773)
Homo sapiens, ChEA3 tissue library, adipose

Content: genes co-expressed with the factor in samples of this tissue

Co-expressed genes (300):
DLEU1, AC156455.2, ZNF675, MCPH1, ZNF283, HSD17B2, ZNF549, RP11-849H4.2, ZNF765, DNM1P51, ZNF605, ZNF19, LINC00680, TPTE2P2, ZNF543, ZNF701, CCDC148, OPRD1, GPATCH2L, RP11-308D16.2, SMIM8, RP5-1063M23.3, ZNF674, ZNF611, CTD-2311M21.2,
FRRS1L, KIAA2012, AC007040.11, GOLGA2P11, MRPS17P1, ZNF555, DPY19L2P2, ZNF470, ZNF785, FER1L5, DFFB, IQANK1, DNAI4, KCNV1, SRGAP3, ZNF486, MTAP, C12orf60, ZNF808, RP11-586D19.1, SBF2, NBPF9, TIMM23B, ALG11, ZNF141,
PUS7L, SRARP, GABRG3, BMS1P1, EDRF1, RP11-551L14.4, ZNF525, ZNF790, ZNF774, WHAMMP3, KIF27, BCAS4, ZNF714, GADL1, FGGY, ZNF544, GLB1L3, ZNF814, ZNF567, SVOP, IGFL4, MAGI2, ZNF81, PMM2, NMNAT1,
RAD9B, VPS13B, TEX9, ZNF649, FRG1HP, SPDYE5, SHISAL2A, MTERF1, PPP2R2B, ZNF708, NBPF1, GNB5, ZNF347, CHMP1B2P, CDK12, ZMYM4, FAM135B, UHRF2P1, HLA-L, RP11-177B4.1, ANKRD20A19P, ZNF490, GUSBP2, POLR1HASP, AK9,
DNAL1, ZNF529, ZNF417, CTD-2554C21.2, MED6, GTF2IP12, FAM227A, LRIG2, ZNF154, ZNF626, CYP4F8, SPDYE1, TNR, DNAAF4, SLC22A20P, ZNF519, RP11-10O17.1, CFAP251, RP13-726E6.2, ZNF665, ZNF670-ZNF695, TAOK1, DIP2C-AS1, GPR37L1, CATSPERB,
DENND2C, CROCCP3, WRN, METTL21EP, SLC44A3-AS1, DET1, GIGYF2, ZNF667, TTC21B, SCG3, MTRFR, ZNF264, TTC6, SMIM31, ZNF699, SLC60A2, INSL6, MYOM3, SRD5A1, RP11-9J18.1, BEAN1, UNC80, ZNF587B, SFXN5, RP11-124L9.2,
PRELID2, ZNF891, HMBOX1, LRRC37A3, TSPAN10, ZNF583, ZNF587, LRRC37A4P, CCDC30, TET1, METTL15, CCDC90B, ZNF225, RP11-646I6.3, ZNF737, SFT2D2, FUT2, TYW5, GALR1, LASP1NB, PEAK1, GOLGA8R, CEP152, PCDHGA8, CHFR,
TPH2, AGO2, AKR1B15, ZNF585B, SLC28A2, KIAA0586, NOTCH2NLA, TCAF2, SKINT1L, RP11-52B19.10, CSNK1G1, IFT38, ZC3H6, XYLB, IQCC, TMF1, AMZ1, SRGAP2, MCF2L2, DNAJC16, ZNF101P2, FAM227B, NPAP1, PFN1P2, LRP2BP,
RPSAP36, ANKRD36BP2, RP5-1021I20.4, PDE6A, TSGA13, TUNAR, MOCS3, ERVW-1, SUGT1, NYAP2, ZBTB35, TBC1D32, PLEKHM3, ERICH3, ZNF442, CCDC122, CHP2, CPLANE1, MAPKAPK5, ERVFRD-1, TULP4, CYB5R5, RP11-515E23.1, CCDC171, MCM9,
CYP4A11, ACSM2A, TANGO6, RBM12B, RGSL1, BX004987.1, ZNF562, MYLK3, ANKRD20A3P, ERCC6L2, TAF1, LRRC37B, CCDC32, KLHL42, MFAP3, ATP10B, NAV3, FLACC1, IYD, RIC1, ZNF780B, ANXA13, SLC22A25, DUSP19, TRIM17,
CNKSR3, MBD5, TFPI, CECR7, MRLN, UGT1A1, CYB5R4, SLC30A4, CSMD3, ZNF468, KPNA6, CSPG4P10, PGM5P2, EFHC1, DYNAP, PRDM5, DIS3L2, HTRA4, RP11-1023L17.1, ZNF623, GANC, QTRT2, SMAD2, LGSN, LRTM3,
RP3-449O17.1, ANKRD26, CLEC3A, TSEN2, SYNE4, PARGP1, NRDE2, RP11-507M3.1, ARSG, ZNF660, SSTR2, SLC71A3P, AL023806.1, CHRNB4, IRGQ, HYDIN, CSPG4P11, PATE4, CTCFL, SLC35E3, DNAJC10, OPRM1, LDHAL6CP, EML6, ZNF595
